# DNA recombinase disassembly

Organism: Homo sapiens
Source: Gene Ontology annotations
Aspect: biological process
Evidence codes: IDA direct assay; IEA electronic annotation

The disaggregation of a DNA recombinase complex into its constituent strand exchange proteins (recombinases).

Genes annotated directly (2):
- FIGNL1 (fidgetin like 1): involved in, IDA PMID:37256941; IDA PMID:37347663; IDA PMID:37515771; IDA PMID:37556550; 4 more
- FIRRM (FIGNL1 interacting regulator of recombination and mitosis): involved in, IDA PMID:37256941; IDA PMID:37347663; IDA PMID:37515771; IDA PMID:37556550; 2 more

Identifier: GO:1990986
Parent terms: is a protein-DNA complex disassembly
